Organism: Danio rerio
Source: FishEnrichr library Phenotype GeneRIF Predicted zscore
Set type: genes predicted for the term from their co-expression with genes already linked to it

Genes (99):
abcc6a, ackr3b, actn3a, adgra2, adgrg6, ajuba, amotl2a, and1, and2, angptl2b, boc, cav1, cav3, cdon, col11a2, col12a1b, col18a1a, col1a1a, col1a1b, col2a1a, col4a5, col4a6, col9a1b, creb3l2, dlx1a,
dlx2a, dlx3b, dlx5a, dmd, egf, ephb4b, fbn3, fgfr2, flncb, foxc1b, frem3, fzd2, fzd7a, gli2a, gli2b, gpc4, hand2, hapln1a, hes1, hey1, hmcn2, itga8, itgav, itgb1a, klf6a,
kremen1, lama5, loxl3b, lrp5, lum, mdka, meis1b, mkxa, mmp11a, mmp14a, mmp14b, mmp15a, mmp2, myh10, myhz2, mylpfa, myo1b, net1, ngs, nr2f1a, ntn2, pax9, pcdh18b, pdgfra, plod1a,
plxnb2a.1, prdm5, ptch2, sdc2, sfrp2, sgcd, shha, shhb, shox, slit3, smyhc1, sox5, sox9a, sparc, spry4, tbx2b, tgfb3, tnni2a.4, tnnt3a, vap, vclb, wnt5b, yap1, znf503

Gene set: cartilage condensation
